GO term: filopodium tip
Species: Bos taurus
Database: Gene Ontology annotations
Description: The end of a filopodium distal to the body of the cell.
Identifier: GO:0032433
Parent terms: is a cellular anatomical structure; part of filopodium
Aspect: cellular component
Evidence codes: IBA biological aspect of ancestor; IDA direct assay; IEA electronic annotation; ISS sequence or structural similarity

Genes annotated directly (7):
- VIL1 (villin 1): located in, ISS; IEA
- ABITRAM (actin binding transcription modulator): located in, IEA; ISS | is active in, IBA
- CIB1 (calcium and integrin binding 1): located in, ISS; IEA
- MYO3B (myosin IIIB): is active in, IBA | located in, IEA
- MORN4 (MORN repeat containing 4): located in, ISS; IEA
- MYO3A (myosin IIIA): is active in, IBA | located in, IEA
- MYO10 (myosin X): located in, IDA PMID:11854753; IDA PMID:20930142; IDA PMID:21666676; IEA

Genes annotated directly: located in, IEA (7):
- CIB3 (calcium and integrin binding family member 3)
- OSBPL3 (oxysterol binding protein like 3)
- MYO5A (myosin VA)
- CIB2 (calcium and integrin binding family member 2)
- AVIL (advillin)
- FMR1 (Fragile X messenger ribonucleoprotein 1)
- EPHB1 (EPH receptor B1)
